Organism: Homo sapiens
Source: Enrichr library lncHUB lncRNA Co-Expression
Set type: genes whose expression correlates most with the named gene across public RNA-seq samples
Resource: https://amp.pharm.mssm.edu/lnchub/

Genes (100):
OR1B1, SPATA12, ADAM20, ZNF891, SLC60A2, INTU, RGPD6, NEBL, GCNT7, ZNF782, ZNF805, ZNF460, KMT2C, ZNF451, RC3H1, ZNF841, TAMM41, SPDYE1, CCDC144A, UHMK1, TAS2R3, DNAH14, ANKRD61, OR1L6, ASIC5,
LCOR, TAS2R19, ANKRD30A, VPS13B, ZNF587B, ANKAR, ZBTB20, CHD2, TYW5, BRWD1, CD200R1L, PHC3, DSPP, SLC9C1, USP45, TAS2R13, ALMS1, OR13G1, RNF113B, ZNF814, WDR74, ZNF66, ANKRD36B, GPR52, ZNF91,
TAS2R4, TAS2R31, UBN2, GDAP2, SPDYE5, SNX13, NFAT5, PRSS48, USF3, CCDC7, BLTP1, NOTCH2NLA, ZNF484, OCLM, ZNF808, MAP3K2, MYSM1, RO60, ZNF717, ZNF493, TAS2R50, ZBTB37, CCSER1, ZBED6, ELOA2,
ZNF117, ZC3H6, TAS2R30, MBD5, PATJ, SPATA31G1, UNC13C, KRABD5, OR1L4, SPMIP2, RGPD5, FSIP2, SPDYE16, TAS2R46, AFF4, OR14A2, REL, DIP2C-AS1, PBOV1, IQCM, PLCZ1, GJA9, POU5F2, BRAF, SHPRH

Set: THRB-IT1
